Organism: Homo sapiens
Source: Probes & Drugs

Targets (16):
- AURKA (aurora kinase A): inhibitor; biochemical pActivity 7.03
- EPHB4 (EPH receptor B4): biochemical pActivity 5.77
- GSK3B (glycogen synthase kinase 3 beta): biochemical pActivity 6.52
- JAK2 (Janus kinase 2): biochemical pActivity 5.89
- JAK3 (Janus kinase 3): biochemical pActivity 6.51
- KDR (kinase insert domain receptor): biochemical pActivity 7.0
- KIT (KIT proto-oncogene, receptor tyrosine kinase): biochemical pActivity 5.28
- LCK (LCK proto-oncogene, Src family tyrosine kinase): biochemical pActivity 5.22
- MAPK1 (mitogen-activated protein kinase 1): biochemical pActivity 5.96
- MAPK8 (mitogen-activated protein kinase 8): biochemical pActivity 5.4
- MAPK9 (mitogen-activated protein kinase 9): biochemical pActivity 6.02
- MAPKAPK2 (MAPK activated protein kinase 2): inhibitor; biochemical pActivity 7.29
- MAPKAPK5 (MAPK activated protein kinase 5): inhibitor; biochemical pActivity 7.62
- MET (MET proto-oncogene, receptor tyrosine kinase): inhibitor; biochemical pActivity 7.07
- PDK1 (pyruvate dehydrogenase kinase 1): biochemical pActivity 5.68
- SYK (spleen associated tyrosine kinase): biochemical pActivity 5.21

Compound: compound 16 [PMID: 18945615]
